Organism: Homo sapiens
Source: Harmonizome dataset HPO Gene-Disease Associations
Set type: phenotype
Association: gene-phenotype associations by mapping disease genes to disease phenotypes
Measurement: association by data aggregation

Genes (9):
- TNNI2 (troponin I2, fast skeletal type)
- MYH3 (myosin heavy chain 3)
- COL1A2 (collagen type I alpha 2 chain)
- HOXD10 (homeobox D10)
- PHGDH (phosphoglycerate dehydrogenase)
- EZH2 (enhancer of zeste 2 polycomb repressive complex 2 subunit)
- TPM2 (tropomyosin 2)
- ECEL1 (endothelin converting enzyme like 1)
- TNNT3 (troponin T3, fast skeletal type)

Gene set: calcaneovalgus deformity
This is a postural deformity in which the foot is positioned up against the tibia. The heel (calcaneus) is positioned downward (that is, the ankle is flexed upward), and the heel is turned outward (valgus). (Human Phenotype Ontology, HP_0001848)
Link: http://compbio.charite.de/hpoweb/showterm?id=HP:0001848
